# glycosaminoglycan catabolic process

Organism: Rattus norvegicus
Source: Gene Ontology annotations
Aspect: biological process
Evidence codes: IBA biological aspect of ancestor; IDA direct assay; IEA electronic annotation; ISO sequence orthology; ISS sequence or structural similarity; TAS traceable author statement

The chemical reactions and pathways resulting in the breakdown of glycosaminoglycans, any one of a group of linear polysaccharides composed of repeating disaccharide units.

Genes annotated directly (6):
- Hyal2 (hyaluronidase 2): involved in, ISS; ISO
- Hyal4 (hyaluronidase 4): involved in, TAS PMID:10989127
- Ids (iduronate 2-sulfatase): involved in, IEA; ISO
- Idua (alpha-L-iduronidase): acts upstream of or within, ISO | involved in, IDA PMID:6138357
- Lyve1 (lymphatic vessel endothelial hyaluronan receptor 1): acts upstream of or within, ISO
- Sgsh (N-sulfoglucosamine sulfohydrolase): involved in, IBA; IEA; ISO

Further genes annotated to more specific terms (22):
Cd44, Cemip, Cemip2, Fgf2, Gusb, Hexa, Hexb, Hmmr, Hyal1, Hyal3, Hyal5, LOC134485743, Lyg1, Lyg2, Pglyrp1, Pglyrp2, Pglyrp3, Pglyrp4, Slc9a1, Spam1, Stab2, Tgfb1

Identifier: GO:0006027
Synonyms: glycosaminoglycan breakdown; glycosaminoglycan catabolism; glycosaminoglycan degradation
Parent terms: is a aminoglycan catabolic process; is a glycosaminoglycan metabolic process
Child terms with annotated genes: peptidoglycan catabolic process (7); hyaluronan catabolic process (18)
